Organism: Mus musculus
Source: DIANA-TarBase v9

Targets supported by HITS-CLIP (6):
- Cdc50a (cell division cycle 50 P4-ATPase accessory subunit A)
- Fasn (fatty acid synthase)
- Paxip1 (PAX interacting (with transcription-activation domain) protein 1)
- Rpa3 (replication protein A3)
- Smc3 (structural maintenance of chromosomes 3)
- Zswim6 (zinc finger SWIM-type containing 6)

microRNA: mmu-miR-145b
